Organism: Mus musculus
Source: miEAA, miRTarBase mature

microRNAs (2):
- mmu-miR-337-5p
- mmu-miR-3473c

microRNA set: Spef1
